Brompheniramine
Homo sapiens, Harmonizome dataset DrugBank Drug Targets

Pheniramine in which the hydrogen at position 4 of the phenyl substituent is substituted by bromine. A histamine H1 receptor antagonist, brompheniramine is used (commonly as its maleate salt) for the symptomatic relief of allergic conditions, including rhinitis and conjunctivitis. (Chemical Entities of Biological Interest Ontology, CHEBI_3183)

Link: http://www.drugbank.ca/drugs/DB00835
Set type: drug
Association: protein-drug associations by manual literature curation
Measurement: association by literature curation

Genes (10):
- CYP2C8 (cytochrome P450 family 2 subfamily C member 8)
- CYP2C19 (cytochrome P450 family 2 subfamily C member 19)
- CHRM2 (cholinergic receptor muscarinic 2)
- CYP2E1 (cytochrome P450 family 2 subfamily E member 1)
- HRH1 (histamine receptor H1)
- CHRM5 (cholinergic receptor muscarinic 5)
- CHRM4 (cholinergic receptor muscarinic 4)
- CHRM3 (cholinergic receptor muscarinic 3)
- CYP2B6 (cytochrome P450 family 2 subfamily B member 6)
- CHRM1 (cholinergic receptor muscarinic 1)
